Organism: Arabidopsis thaliana
Source: Gene Ontology annotations
Aspect: molecular function
Evidence codes: IEA electronic annotation

Genes annotated directly (1):
- VEP1 (NAD(P)-binding Rossmann-fold superfamily protein): enables, IEA

GO term: Delta4-3-oxosteroid 5beta-reductase activity
Catalysis of the reaction: a 3-oxo-5beta-steroid + NADP+ = a 3-oxo-Delta(4)-steroid + H+ + NADPH. The enzyme from human efficiently catalyzes the reduction of progesterone, androstenedione, 17alpha-hydroxyprogesterone and testosterone to 5beta-reduced metabolites; it can also act on aldosterone, corticosterone and cortisol, but to a lesser extent. The bile acid intermediates 7alpha,12alpha-dihydroxy-4-cholesten-3- one and 7alpha-hydroxy-4-cholesten-3-one can also act as substrates.
Identifier: GO:0047787
Synonyms: 3-oxo-5beta-steroid:NADP+ delta4-oxidoreductase activity; 3-oxo-Delta(4)-steroid 5-beta-reductase activity; 3-oxo-Delta4-steroid 5beta-reductase activity; Delta4-3-oxosteroid 5-beta-reductase activity
Parent terms: is a enone reductase activity
